Organism: Homo sapiens
Source: Alliance of Genome Resources disease annotations
Evidence codes: IAGP association of genotype and phenotype; IEA electronic annotation

Associated genes (1):
- SPECC1L (sperm antigen with calponin homology and coiled-coil domains 1 like): implicated, IAGP | implicated via orthology, IEA based on Specc1l (Mmu)

Disease: Teebi hypertelorism syndrome 1
A Teebi hypertelorism syndrome that has material basis in mutation in heterozygous mutation in the SPECC1L gene on chromosome 22q11.2 or heterozygous deletion at chromosome 22q11.2.
Identifier: DOID:0080698
Synonyms: autosomal dominant Opitz syndrome (ADOS); BBB syndrome; chromosome 22q11.2 deletion syndrome, Opitz phenotype; GBBB2; G SYNDROME; Hypospadias-Dysphagia Syndrome
Parent terms: is a autosomal dominant disease; is a Teebi hypertelorism syndrome
